# Map3k20

Organism: Mus musculus
Source: miEAA, miRTarBase mature

microRNAs (7):
mmu-miR-1195, mmu-miR-1199-5p, mmu-miR-139-5p, mmu-miR-1896, mmu-miR-3082-5p, mmu-miR-3089-5p, mmu-miR-5135
